Disease: aphthous stomatitis
Species: Drosophila melanogaster
Database: Alliance of Genome Resources disease annotations
Description: A stomatitis characterized by the repeated formation of benign and non-contagious mouth ulcers.
Identifier: DOID:9663
Synonyms: aphtha; Aphthae; Aphthous Ulcer; aphthous ulceration; Aphthous Ulcers; Canker Sore
Parent terms: is a stomatitis
Evidence codes: IEA electronic annotation

Associated genes (5):
- CG7560 (uncharacterized protein): implicated via orthology, IEA based on MTHFR (Hsa)
- Hsp60A (Heat shock protein 60A): marker via orthology, IEA based on HSPD1 (Hsa)
- Hsp60B (Heat shock protein 60B): marker via orthology, IEA based on HSPD1 (Hsa)
- Hsp60C (Heat shock protein 60C): marker via orthology, IEA based on HSPD1 (Hsa)
- Hsp60D (Heat shock protein 60D): marker via orthology, IEA based on HSPD1 (Hsa)
